Organism: Homo sapiens
Source: Harmonizome dataset TISSUES Text-mining Tissue Protein Expression Evidence Scores
Set type: tissue
Association: protein-tissue associations from automated text-mining of biomedical literature
Measurement: association by text-mining

Genes (64):
- SLC29A1 (solute carrier family 29 member 1 (Augustine blood group))
- EIF3M (eukaryotic translation initiation factor 3 subunit M)
- ACTC1 (actin alpha cardiac muscle 1)
- CLCF1 (cardiotrophin like cytokine factor 1)
- CAMK1 (calcium/calmodulin dependent protein kinase I)
- GPR39 (G protein-coupled receptor 39)
- TICAM2 (TIR domain containing adaptor molecule 2)
- NFATC4 (nuclear factor of activated T cells 4)
- PIAS1 (protein inhibitor of activated STAT 1)
- HEPH (hephaestin)
- GCLM (glutamate-cysteine ligase modifier subunit)
- SLC29A2 (solute carrier family 29 member 2)
- HSPE1 (heat shock protein family E (Hsp10) member 1)
- NPPB (natriuretic peptide B)
- SLC40A1 (solute carrier family 40 member 1)
- GHRL (ghrelin and obestatin prepropeptide)
- CTF1 (cardiotrophin 1)
- GATA4 (GATA binding protein 4)
- CXADR (CXADR cell adhesion molecule)
- RACK1 (receptor for activated C kinase 1)
- CYP2J2 (cytochrome P450 family 2 subfamily J member 2)
- KLF2 (KLF transcription factor 2)
- PLA2G10 (phospholipase A2 group X)
- ORAI1 (ORAI calcium release-activated calcium modulator 1)
- MYL2 (myosin light chain 2)
- GJA5 (gap junction protein alpha 5)
- POLI (DNA polymerase iota)
- GCLC (glutamate-cysteine ligase catalytic subunit)
- STIM1 (stromal interaction molecule 1)
- CAV3 (caveolin 3)
- NPPA (natriuretic peptide A)
- PLA2G2A (phospholipase A2 group IIA)
- IKBKB (inhibitor of nuclear factor kappa B kinase subunit beta)
- FBP1 (fructose-bisphosphatase 1)
- DSP (desmoplakin)
- TLR5 (toll like receptor 5)
- ADRB1 (adrenoceptor beta 1)
- GJA1 (gap junction protein alpha 1)
- CASP3 (caspase 3)
- BMP2 (bone morphogenetic protein 2)
- ADCY2 (adenylate cyclase 2)
- GHSR (growth hormone secretagogue receptor)
- ANXA1 (annexin A1)
- CAST (calpastatin)
- TSHR (thyroid stimulating hormone receptor)
- ANXA2 (annexin A2)
- P2RX7 (purinergic receptor P2X 7)
- EPOR (erythropoietin receptor)
- MYH6 (myosin heavy chain 6)
- TFPI (tissue factor pathway inhibitor)
- BECN1 (beclin 1)
- HAMP (hepcidin antimicrobial peptide)
- DES (desmin)
- TNF (tumor necrosis factor)
- SLC2A1 (solute carrier family 2 member 1)
- IL18 (interleukin 18)
- TLR7 (toll like receptor 7)
- NFAT5 (nuclear factor of activated T cells 5)
- ANXA5 (annexin A5)
- CYP2D7 (cytochrome P450 family 2 subfamily D member 7 (gene/pseudogene))
- CYP2D6 (cytochrome P450 family 2 subfamily D member 6 (gene/pseudogene))
- THY1 (Thy-1 cell surface antigen)
- IL2 (interleukin 2)
- FN1 (fibronectin 1)

Gene set: cardiomyocyte cell line
